Organism: Rattus norvegicus
Source: DrugCentral

Targets (9):
- Adra1a (adrenoceptor alpha 1A): pIC50 8.09; gpcr
- Adra1b (adrenoceptor alpha 1B): pKi 8.342; gpcr
- Htr1a (5-hydroxytryptamine receptor 1A): pIC50 9.11; gpcr
- Htr1b (5-hydroxytryptamine receptor 1B): pKi 10.041; gpcr
- Htr1f (5-hydroxytryptamine receptor 1F): agonist; pIC50 7.3; gpcr
- Htr2a (5-hydroxytryptamine receptor 2A): agonist; pKi 8; gpcr
- Htr2c (5-hydroxytryptamine receptor 2C): agonist; pKi 7.9; gpcr
- Htr5a (5-hydroxytryptamine receptor 5A): antagonist; pKi 8.2; gpcr
- Htr6 (5-hydroxytryptamine receptor 6): agonist; pKi 8.6; gpcr

Compound: ergotamine
